intersegmental vein
Mus musculus, Alliance of Genome Resources curated wild-type expression

Identifier: EMAPA:26056
Parent terms: is a vein
Aspect: anatomical structure

Genes expressed here (3):
- Kdr (kinase insert domain protein receptor): (TS20, RNA in situ) PMID:7647376; (TS23, RNA in situ) PMID:7647376; 1 more
- Tek (TEK receptor tyrosine kinase): (TS23, RNA in situ) PMID:7647376; (TS22, RNA in situ) PMID:7647376; 1 more
- Tie1 (tyrosine kinase with immunoglobulin-like and EGF-like domains 1): (TS22, RNA in situ) PMID:7647376; (TS23, RNA in situ) PMID:7647376; 1 more
